# Natural killer T(NKT) cell, Lung

Organism: Mus musculus
Source: CellMarker 2.0
Tissue: Lung
Condition: normal

Marker genes (3):
- Cxcr6 (C-X-C motif chemokine receptor 6): experiment (PMID 33599610)
- Nkg7 (natural killer cell group 7 sequence): experiment (PMID 33599610)
- Cd38 (CD38 antigen): experiment (PMID 29852257)

Papers: A natural killer T-cell subset that protects against airway hyperreactivity. The Journal of allergy and clinical immunology 2019 (PMID 29852257) | Short-term exposure to intermittent hypoxia leads to changes in gene expression seen in chronic pulmonary disease. eLife 2021 (PMID 33599610)
